# positive regulation of erythrocyte differentiation

Organism: Mus musculus
Source: Gene Ontology annotations
Aspect: biological process
Evidence codes: IDA direct assay; IEA electronic annotation; IMP mutant phenotype; ISO sequence orthology; ISS sequence or structural similarity

Any process that activates or increases the frequency, rate or extent of erythrocyte differentiation.

Genes annotated directly (23):
- Abcb10 (ATP-binding cassette, sub-family B member 10): involved in, IMP PMID:22240895
- Ankrd54 (ankyrin repeat domain 54): acts upstream of or within, IDA PMID:19064729
- Brd1 (bromodomain containing 1): involved in, IMP PMID:21753189
- Ets1 (Ets proto-oncogene 1, transcription factor): involved in, ISS; ISO
- Foxo3 (forkhead box O3): acts upstream of or within, ISO
- Gata2 (GATA binding protein 2): acts upstream of or within, IDA PMID:16254139
- Glul (glutamate-ammonia ligase): involved in, IMP PMID:39541460
- Hif1a (hypoxia inducible factor 1, alpha subunit): acts upstream of or within, IMP PMID:16787915
- Hspa1a (heat shock protein family A (Hsp70) member 1A): involved in, ISO
- Hspa1b (heat shock protein family A (Hsp70) member 1B): involved in, ISO
- Id2 (inhibitor of DNA binding 2): acts upstream of or within, IMP (occurs in spleen; positively regulates erythrocyte differentiation) PMID:18523151; IMP (occurs in thymus; positively regulates erythrocyte differentiation) PMID:18523151; IMP (occurs in bone marrow; positively regulates erythrocyte differentiation) PMID:18523151
- Inpp5d (inositol polyphosphate-5-phosphatase D): acts upstream of or within, IMP PMID:9620849
- Isg15 (ISG15 ubiquitin-like modifier): involved in, IMP PMID:22022510
- Kat7 (K(lysine) acetyltransferase 7): involved in, IMP PMID:21753189
- Kdm1a (lysine (K)-specific demethylase 1A): involved in, IMP PMID:17707228
- Mapk14 (mitogen-activated protein kinase 14): acts upstream of or within, IMP (occurs in liver) PMID:10943842 | involved in, ISO
- Nckap1l (NCK associated protein 1 like): involved in, IMP PMID:19015308
- Prkdc (protein kinase, DNA activated, catalytic polypeptide): involved in, IMP PMID:32103174
- Prmt1 (protein arginine N-methyltransferase 1): involved in, ISO
- Smap1 (small ArfGAP 1): acts upstream of or within, IDA PMID:9644265
- Stat1 (signal transducer and activator of transcription 1): involved in, ISS; ISO
- Stat3 (signal transducer and activator of transcription 3): involved in, ISS; ISO
- Tal1 (T cell acute lymphocytic leukemia 1): involved in, IDA PMID:19497860; IEA; ISO

Genes annotated directly: involved in, IEA; ISO (4):
Acvr1b, Acvr2a, Gata1, Hmgb2

Genes annotated directly: involved in, ISS; IEA; ISO (4):
Inhba, Med1, Mims2, Stat5b

Identifier: GO:0045648
Synonyms: positive regulation of RBC differentiation; positive regulation of red blood cell differentiation; up regulation of erythrocyte differentiation; up-regulation of erythrocyte differentiation; upregulation of erythrocyte differentiation
Parent terms: is a positive regulation of myeloid cell differentiation; is a regulation of erythrocyte differentiation
Regulates: positively regulates erythrocyte differentiation
